Relations of Homo sapiens CD160 in MSigDB transcription factor motif sets, through Pathway Commons

CD160 has its expression controlled by E4F1; HNF1A; LEF1; ZIC3.